GO term: tRNA (uracil(54)-C5)-methyltransferase activity, S-adenosyl methionine-dependent
Species: Canis lupus familiaris
Database: Gene Ontology annotations
Description: Catalysis of the reaction: S-adenosyl-L-methionine + uridine54 in tRNA = 5-methyluridine54 in tRNA + H+ + S-adenosyl-L-homocysteine.
Identifier: GO:0030697
Synonyms: S-adenosyl methionine-dependent tRNA (m5U54) methyltransferase activity; S-adenosylmethionine-dependent tRNA (m5U54) methyltransferase activity; tRNA (uracil(54)-C(5))-methyltransferase activity, S-adenosyl methionine-dependent
Parent terms: is a S-adenosylmethionine-dependent methyltransferase activity; is a tRNA (uridine) methyltransferase activity
Aspect: molecular function
Evidence codes: IEA electronic annotation

Genes annotated directly (1):
- TRMT2A (tRNA methyltransferase 2 homolog A): enables, IEA
